Organism: Candida parapsilosis CDC317
Source: Gene Ontology annotations
Aspect: cellular component
Evidence codes: IEA electronic annotation

Genes annotated directly (1):
- CPAR2_201750 (uncharacterized protein): part of, IEA

GO term: ribonuclease MRP complex
A ribonucleoprotein complex that contains an RNA molecule of the snoRNA family, and cleaves the rRNA precursor as part of rRNA transcript processing. It also has other roles: In S. cerevisiae it is involved in cell cycle-regulated degradation of daughter cell-specific mRNAs, while in mammalian cells it also enters the mitochondria and processes RNAs to create RNA primers for DNA replication.
Identifier: GO:0000172
Synonyms: ribonuclease mitochondrial RNA processing complex; RNase MRP complex
Parent terms: is a sno(s)RNA-containing ribonucleoprotein complex; is a endoribonuclease complex
